# H3K9me1_K562_hg19_1 (part 1 of 2)

Organism: Homo sapiens
Source: Harmonizome dataset ENCODE Histone Modification Site Profiles
Set type: histone modification site profile
Association: gene-histone modification site profile associations by modification of histone near gene in cell line
Measurement: histone DNA-binding by ChIP-seq

Genes (5011):
CD300C, COMMD5, KIDINS220, RNF214, SORBS3, NAPG, LAS1L, RWDD3, SLFNL1, KBTBD6, DNAAF1, CCDC9, PALLD, PRR11, FOSL1, ARAP3, AAR2, NFKBIA, VEPH1, UPF2, EBPL, NUTM1, ABHD4, RIPK1, YRDC,
TACO1, UCKL1-AS1, DSCR4, CDK5RAP3, CXCL8, CMTM8, MIR4724, LENG1, EXOC8, LOC100133315, TMEM126B, WDR36, LOC100130691, TCL1A, PAGE4, TSPOAP1, DCLRE1C, COPG1, TSN, SLFN5, MLLT6, PPP2R5D, POC5, STAU2, IRF9,
SLC17A1, UBXN1, MOB2, MOV10, ULBP2, LOC100129917, SETD1A, LOC643339, AHRR, VCF2, CTBP1-DT, TONSL, TBC1D22B, ICE2, CSGALNACT1, SMOC1, MYLK4, ZNF366, PHF14, ANGPTL6, KRCC1, ZNF595, TM4SF4, LINC00520, DPY30,
LYZL6, ATF4, GGCT, PIP5KL1, PRELID3B, FAM167B, CCDC43, SHC1, USB1, ESRRA, PBDC1, REEP4, RNF34, MAP9, CTSD, ZNF142, SPNS1, NCAPG, SENP3-EIF4A1, MIR3648-1, SLC38A8, DNAJC7, TUBB2A, SSR1, CTNNA1,
CCDC77, RAB4B-EGLN2, SNORD99, ENOPH1, MYBPC1, TMEM277P, GINS2, NCKAP1L, KRT83, CYTL1, CSF3, RAB33B, MS4A2, MIR4254, SRRT, SCIN, SPTBN4, SMPD1, ZDHHC5, DLX2, ZNF512B, HIBCH, POLR2E, COQ8B, LTBR,
TRNAU1AP, ARMC1, RPA2, LMBRD2, FRS3, ZAP70, FXYD6, H2BC17, HNRNPA2B1, SNORD79, TMEM177, EIF4E1B, NOD1, NAV1, NARF, C1GALT1, ETV2, C19orf48P, MIR29B2, C17orf75, LMNB2, HBQ1, ZDHHC24, SKA2, PMVK,
ANAPC10, LYSMD1, NMNAT1, MXRA8, CISH, HIF1A-AS2, CACNG3, USP3, PEX7, TANGO6, TMEM40, FHL2, NT5DC1, FLJ16779, NDUFAF2, TATDN1, RIPPLY1, C4orf46, TMEM69, ZNF182, OR51B4, FAM227B, WDR37, ZNF514, ABHD1,
SYVN1, PODXL2, CKAP2, ZSCAN26, BET1L, MLH1, PPIA, EEA1, TASOR2, PSMB8, PTPRN2, ZNF408, FHOD1, DAPK3, SLC13A4, NQO2, PPM1H, IGSF8, ARHGEF1, PACC1, RUSC1-AS1, XKR7, AOPEP, RIPOR2, SNORD34,
STX12, DDX46, HNRNPUL2, SAXO6, C1orf116, MXI1, SLC22A20P, SNORA65, FBXL6, CRYZL1, ENO2, ZNF639, PGLYRP3, CEMIP2, LGMN, ATMIN, CDKAL1, LOXL3, RLN3, SLC35A3, PRIM2, OVOL1, SQSTM1, COPB1, ACKR4,
COMMD8, LOC100506178, HPCA, MRAP2, MAGI3, FAM194C, ALAS1, MFSD12, RABAC1, SLC19A2, MIR4312, UXT, MIR365A, NEURL3, DDA1, POLR2K, ZMYND10, MITD1, SERGEF, UHRF1, TTC7B, RNF130, SLC30A10, XKR9, NUTF2,
MOCS3, INPP5B, KIF24, MIR485, IVNS1ABP, CCP110, LIMD1, GRK1, TET2, HSF1, MIR376A1, SNORD15B, MIR29C, DERA, AGO2, DUT, RPL39, PLAGL1, MIR223, ZNF513, MIR4484, CEP76, ZFP37, MIR129-1, UQCRFS1,
PPM1J, RCSD1, ABCA7, MID1, INO80B-WBP1, CYP8B1, ABCG8, PMPCB, INTS1, RHOBTB3, ADAMTS6, LMO4, SNORA69, EGF, AHSP, CD101, MIR1307, DYNC1LI2, SELPLG, RSRC1, JOSD2, APOBEC2, LOC646762, KMT5C, RCAN3,
RASGEF1B, CHST9, PINX1, RAB8B, TMEM97, GNG3, ZNF165, BTG3, ATN1, SLC50A1, ERBB2, DENND2D, EIF2D, SPIDR, FAF2, AP3D1, SCUBE2, SDHD, DCK, RECQL, MAN2B1, SEPTIN11, PLA1A, MUTYH, PADI4,
H4C8, ZFYVE21, SDAD1, GABPB1-IT1, BMF, MIR376B, TCP11L2, FAM50A, ARHGEF4, ZNF771, GPC6, PTDSS1, CKLF, MARCHF7, SNORA10, ATG10, USH1G, RAB27B, MIR4676, VPS35L, OTUD7B, LOC729506, CTC1, UIMC1, SMARCD1,
TTK, MCUR1, SPMIP6, LPO, AMIGO1, IGDCC4, PPP2R1B, SHB, APOC4-APOC2, VCPKMT, STUB1, SLC35A4, ADHFE1, ESPL1, DIMT1, GFOD3P, LIG1, TRAPPC4, STX5, CDK8, ANKRD13B, CACNB4, SNORA5C, AOC2, RGS16,
CMC2, U2SURP, TMEM127, KIR3DX1, XAB2, CLRN1, TMEM80, EPN1, SNRNP200, MIR4657, MMGT1, MIR573, CPA1, MYO6, CD40, ZNF782, VSIR, FUNDC2P2, JUP, ATP4A, TPD52, HSD11B1L, PDPN, ATG14, PURB,
ADH7, GBF1, POLH, C12orf76, CCDC28B, PPHLN1, PTGFRN, TMEM17, TMEM135, CTSW, EPHA1, ATP6AP1, MIR641, ASPN, HNRNPA3, CREB3L2, PPP5C, SLC9B2, SPATA33, AHI1, CREB3, CCL22, VMA21, FUT8, HIKESHI,
CEP78, UBR2, BLOC1S1, RGS2, MIR612, SLC9B1, NSL1, CEACAM1, OTUD5, TMEM140, EXOSC5, LRRTM2, DENND1A, DNASE1L1, TMEM203, ANKLE1, IRAG2, TOR1AIP2, NDUFB2, BLOC1S6, HSPA5, CACFD1, TNFSF9, SPCS2, ZBTB45,
PRKCD, ZNF354B, SNORA80B, MYOT, BTBD18, MAGEA11, SLC7A1, OCIAD1, CLASRP, WDR62, MBD3, LINC00244, MIR194-1, GCOM1, FBLL1, CD302, OPA3, TMEM38B, CCS, KIF22, ZBTB8A, CMIP, MIR15B, PITPNM1, LAMB4,
FBXL5, AMBRA1, COMMD9, CCDC175, BAGE, ACP1, RAB8A, RAB11B, MIR24-1, KATNA1, TRIT1, ACTR3B, CLMN, TBC1D10B, RFC4, ATL2, GAN, RMND1, RFC1, PSMD3, KRT10-AS1, CYB5R4, ZNF552, SYS1-DBNDD2, MARCHF6,
CLDN11, CHRAC1, IFI30, SPATA2, CTF1, MIR16-2, DPH2, RPS6KB1, MPZL2, CENPQ, SLC71A1, ZNF776, REP15, FAM78B, SLPI, IL17D, MIR1908, ABHD2, CAV2, ZNF473CR, TRIM4, SEC61G, PSMA6, PSMD10, MICOS13,
CHD8, GALNT4, ABHD8, PSME2, CCDC87, ZMIZ2, ATP5IF1, DOLK, PRDX4, GDE1, PNPLA6, DNAJC17, KRT3, RPS15A, EFNA3, OR2AT4, MIR1248, CHCHD3, SNHG32, CNTFR, ZNF580, GNAO1-AS1, SDHAF3, XRN1, DDX27,
ADAMTS13, MIR492, PEPD, MIR148B, SNORD114-26, MDC1, S100A5, PIM2, BICRAL, TRIM65, LMBR1L, LYVE1, TTBK1, WNT16, LOC283922, MAPK8, TMOD2, ZSCAN21, TAF9, TMEM161A, NFYC, POLE2, SGMS2, DEPP1, CD68,
UBFD1, CHERP, ZBP1, MAPRE1, MIR623, INTS3, MIR3160-1, SETBP1, C5orf34, SRSF5, GARIN1A, ZNF575, NEDD8, NPB, RHPN1, HNRNPC, ZBTB24, MIR320C1, LAMTOR1, RBSN, LARP1, ZKSCAN3, RPL37, C11orf91, SEC22C,
DHTKD1, CMC4, ALDH5A1, MIR1260B, RPL13AP5, NGRN, MADD, ADGRG1, P4HB, ARMC5, DDX6, NCOA4, WDFY3-AS2, MEAF6, EBF1, NR1H2, STON1, SNORD76, ZNF37BP, RBIS, PSMC2, DND1, CD59, DBF4B, KDM1B,
PLPP1, RASSF4, PSMA5, STARD7, ATRN, POLR1B, CRISP2, ATP6V1E1, MIR367, WDR73, LOC100335030, EML6, CIMAP1C, KARS1, DDX19A, NCOR1, EMILIN2, ARL4D, IRF2BP2, RRP8, APOOL, H3C4, OR11H6, PRR5-ARHGAP8, AK7,
MTFR2, UFSP2, FCHSD1, RPS25, RBM33, ZC3HAV1L, SECISBP2, SH2D5, IRF7, LOC286059, HERPUD1, RNF121, CXADR, GZF1, CAPN7, ORAI1, ST7-AS2, GXYLT1, MORN1, DDX51, ATG4A, TMEM186, SNORD22, SEC16B, NPTN,
KCNH6, RUSC1, NEK1, C16orf46, FOXK1, MAFG, ZFYVE19, APRT, FGF13, KRT1, SRRM2, ARRDC1, PTPRB, C6orf52, DPP3, MIR145, SAMD8, SUCO, MAN1C1, DOP1B, MIR4505, SH3TC2, TRMT10C, M6PR, ITGB2,
INHBC, APPL1, DDIT3, KLK15, TSR2, ADGRG5, SCARNA16, CPQ, SLC25A6, ETV1, NFKBIL1, MIR4432, ITGB7, ALDH4A1, GIGYF2, PGAP3, CEACAM20, CDK5RAP2, PPDPF, AARS2, PRPH2, AIP, NRAS, SLC26A5, ALG1,
ALKBH3, ZNF696, NUDCD3, STAP1, SHPRH, KEL, SLC22A4, ZYG11B, UBC, CA11, NTPCR, NUDT22, ITPR1, CFP, CCT5, LMOD1, RBM3, RBM7, BCKDK, RYR1, PEAR1, U2AF1, PAAF1, SRXN1, ZNF41,
CHP2, MRPL52, MTERF3, CD84, ZNF460, IPPK, FUOM, COL9A1, GPR39, GK, TOLLIP, FBXO11, ERCC8, ATP5PO, OR9A2, TTBK2, RNF5P1, MC1R, BNC1, POMGNT2, L3MBTL1, ZDHHC4, KBTBD4, CDCA8, TDG,
TSPAN12, CDIN1, FBXO4, BTF3L4, ARL2, KCNH4, SETD6, MPHOSPH10, CCL5, CBS, SIGLEC12, SNORA74A, DET1, TMEM14B, H2AC6, NR1D2, LOC100506474, UBE2D2, NOL10, SLC10A4, DNAJC13, SYNRG, DNAL1, EHBP1L1, UBR1,
CCAR2, ZNF197, MIR135B, FLJ36000, ZNF488, CC2D1B, STOML1, KIF18B, MIR3165, FUCA1, ADAP2, SLC1A4, NISCH, LOC152225, ZBTB48, SHKBP1, ZWINT, MIR4734, GINS1, LMTK3, MIR320B1, PADI2, MRPL34, SULT1C2, MIR4522,
HES1, WDR45B, MIR7-1, NEAT1, MIR7-3, PSEN1, TTC21B, MIR323B, TBC1D3, HCFC1R1, ZNF7, GPI, ZBTB26, RAMAC, ZFAS1, ADARB2-AS1, ARHGAP10, PRELID3A, FILIP1L, TTC14, PIGL, LOC100289511, MIR4755, THYN1, AVPI1,
RNF11, CACYBP, NFATC3, KATNBL1, PPP1R16A, CIBAR1-DT, SRARP, LGALS17A, TMEM106A, ANKRD34B, TMX2, PLEKHG3, MT1DP, CREB1, HAUS3, MIR1322, CXCL9, NCAPD2, HDDC3, HNRNPUL2-BSCL2, UTP25, MIR4531, PIGB, FBXL16, SNORD29,
C5orf15, SKP2, BLOC1S5-TXNDC5, STXBP5L, MTMR1, BLOC1S2, PET100, TPRN, MIR4417, MED27, COL6A4P1, TRADD, MIR4729, CHST4, TRPC2, CA1, GGNBP2, RBM5-AS1, URB1-DT, SNORD32A, ID2, HNRNPM, SLC39A8, MIR3201, TXLNA,
ADAT3, SNORA60, CEP295, ATP8B3, CYTH2, MRPL27, FTSJ3, TUSC3, POU4F3, GSTA4, STRN3, PAFAH1B3, ARMCX4, TLR5, NUF2, SRP19, PRR29, NSRP1, PPP1CA, RECQL4, CYP4F3, EXOSC4, MICALL2, AGTRAP, NECAP2,
MAP1S, FAM161A, MAGED1, BTN2A1, CARMIL3, G2E3, TMC3, FN3KRP, HPD, SRF, CTH, NSDHL, AKT1S1, RASAL1, PAM, COX8A, S1PR4, WDR27, UCP3, TMEM86B, CACTIN, MRPS6, NDUFAF8, GRAMD2B, SNORA64,
CUL9, SNORD77, KICS2, MIR620, RPL27, PLAU, WIPI2, ZNF319, DUSP13B, FAHD1, LPA, LOC728743, LINC03042, VPS35, SAMD9L, ZNF24, GLB1, HTR3E, TMOD1, NPPA, LOC145474, METTL22, ZNF768, FRMD8, HHATL,
ATF7, SNHG7, RNF114, SHROOM1, TLR6, ZNF322, POLR2L, GPS2, HAUS8, GALNT1, PLSCR1, EAF1, WSB2, ADGRB2, SGO1, COPS7B, TPD52L1, MOGAT2, COIL, MRPL12, ZNF778, POLN, GNPTAB, DENND3, TUBB6,
KLHL8, NEUROD4, DSCR8, MIR3668, SYT11, GOSR2, CYP2R1, CUBN, TMEM52, ASXL1, SLC25A22, SSNA1, NAT10, FBXL20, RFX1, DNAJC5, AKAP9, ACTB, P2RY4, RABGAP1L, ZNF436, TSHR, ANKIB1, INTS14, PIP4K2B,
ZNF565, MRPL24, AGPAT1, CSRP1, ENPP7, ATG9B, FBXL8, TSGA10, SAR1A, PJA1, STK10, PHF20L1, IDI2, ISG20L2, DNAJA2, TADA3, MIR593, OTUB1, MIB1, CUTA, LOC554223, CCT3, WASHC3, CLDN4, MIR4659A,
RBM11, RPS28, PAN2, MUL1, FBXW11, CNOT6, WDR5, MIR450B, MLYCD, OAT, CDS1, ZNF785, PITHD1, LYPD6, DNAJC1, SVIL, FAM13A, SNORD88B, CHMP1A, BNIP5, ANG, ATP6V0E2, HSD17B11, TOP1MT, GLI4,
GUSB, GPN1, FKBP8, ZNF83, OTUB2, LOC440700, HADHB, MYO5C, CYP11A1, ZNF485, INO80B, MIR646HG, CFAP68, CD3G, UBE2QL1, RNF145, BCKDHA, DNPH1, TXNDC2, HCST, ADARB1, DUS3L, SEMA4F, SNORA51, DTWD1,
PANK3, SLC12A5, PSCA, PAK2, CXorf58, MST1L, BCL7C, LIPG, ZNF688, PLA2G4F, NRG4, LRRC8A, GTPBP10, ANXA5, DSCR9, PQBP1, MIR767, CDC20, VPS39, MRPS25, NIPSNAP3A, DAPL1, MIR638, MIR3128, DDI2,
BRAP, CPZ, MYL6, MIR4529, SNORD72, ZNF655, NRDE2, RASL11B, OPRL1, CLK1, SEPHS1, GTF2H1, OCRL, LOC100506083, ZNF8, HEXA-AS1, TSC22D1, INSM2, LRP12, CTTN, BTK, ERN1, NIPAL3, MRPS33, RAET1K,
SNORA71D, PCK1, ZFYVE1, SNORD97, MC3R, NAA40, SH2D3A, PRPF8, SLMAP, TNFRSF10B, SSR3, ZC2HC1C, WDR53, C22orf15, TEDC2, MIR4651, ADIPOR1, TMEM221, STYK1, EPS8L1, UGT3A1, SCN1A, PI4KB, TMEM129, EIF2B1,
DTNB, DHRS7B, DYNC1I2, MIRLET7A1, DNAAF11, TMEM143, LYPLA2, PIK3R2, DCTPP1, SLC17A4, PRIM1, RCOR1, PEX39, DYNLL1, TSEN34, NACA4P, PPP1R15A, SAMD4B, PTOV1, ZNF805, GLS2, MIR3656, TMEM144, SLC43A3, SPATA32,
TOPBP1, DACT1, NCOA3, SEC14L5, C11orf21, FAM81A, RD3, CELF3, GNL3L, PLPPR2, MIR26A2, PKHD1L1, SNORA33, DRC2, FAM20B, EML2, PLBD1, PAGR1, LRRC14, TTR, TTC39B, ASPM, PPP1R14D, GLYCAM1, DNLZ,
MIR1181, SPATA21, PRXL2C, ZNF143, DNAJA1, PCYT1B, MON1B, SNORD9, ULK4, H3-3B, CLRN1-AS1, BEST3, STRIP1, TP53BP2, DAZAP2, SNORD58A, GRK2, TCF23, CHRM5, CMC1, TMEM141, XTBD1, SEC61B, NUP37, POT1,
GLRA4, MTRFR, ZBTB14, ZNF223, TBCE, MRGPRX1, ARHGEF12, SNORD86, PCYT2, SARAF, AGPS, CBLN3, ATP6V1F, RXFP4, SNORA36A, SCAMP4, HSD17B14, H4C1, PLAGL2, ANXA2, MIR3188, TNFRSF12A, PRSS16, GCSH, LAMC2,
PSMB1, CFD, TRIM28, ZCCHC9, DRC4, SUCNR1, FBH1, TSNAXIP1, KCNE1, H2AC16, NAB1, ENSA, APOA4, MIR4498, SLC12A7, SULF2, CCDC137, SACK1G, GLIPR1, RAB3B, AGAP7P, TAF6, TNK2, RETREG3, ARGLU1,
MTX2, LUC7L2, NPM3, CBX1, SNORD104, RSRP1, KLHL3, TOMM40, BNIP2, AMPD2, NME6, RPLP0, SEC24C, BCL3, DCP2, SLC9A6, DDIAS, BAGE4, ESPN, CNGB1, ADGRG3, TXNL1, VPS4B, MAPRE2, NCR2,
SNORA7B, RNF181, WDR45, ELAVL1, DMTF1, RAPGEFL1, SLC30A3, ERCC6, ZDHHC20, AKAP8L, SNORA84, TIMM22, AGRP, C6orf120, GPRC5B, ZNF697, ZNF775, LINC01011, MAOB, IDI1, SNORD28, ING5, CNR2, ST3GAL5, CSTF2T,
INTS15, CENPB, SLC25A45, DDX23, TRAM2, SLC35D2, LINC01816, NSG1, ALKBH6, SNTA1, HTR2A, RAPGEF1, CELSR3, NSUN2, AHCTF1, SNORD82, SNORD60, LACC1, OR52A1, MYO9B, NAA15, DGKA, RTCB, PPP1CC, REXO1,
SLC5A11, KBTBD7, CIAO1, LOC341056, TRIM58, PEDS1-UBE2V1, JUND, SNRPD2, HCFC2, MMUT, MIR1470, PLXNA3, FMC1, DESI2, SETMAR, MAPK8IP1, SNORD75, DLEU2, COX16, KIAA1210, SNORD32B, FERMT3, FURIN, TUFM, NDST1,
CD274, MYO5A, PDAP1, ADAMTS7, COP1, MIR4738, ENY2, MIR4754, ZBTB35, MVD, ZSWIM8, ZFAND1, DEFB133, CADM4, PRSS21, TMEM217, SLBP, OR51I2, NUP54, PGBD4, AGO4, TXK, PJVK, COPE, CALML4,
SIN3A, DNASE1, SCGN, BIN3, ZNF609, PANX1, DPAGT1, JMJD1C, ZC2HC1B, SLC5A6, DDX47, PTCRA, URGCP, ZNF320, NGDN, GRM4, OTOP1, MICU1, CTR9, GMDS, ARHGEF11, APOC4, SH3BP5, RIOK1, KLC3,
GIT2, SNX25, GPLD1, EPM2AIP1, SCGB1C1, RPS6KA5, SYS1, FOXL2, CRYBB1, GDPD3, EMC9, TNFSF14, DNAJC22, CXorf65, SNORD83A, MIR922, RAD51C, XRRA1, HEATR5B, ZFP92, ENTPD5, SNORA50C, MIR4802, PRDM4, VANGL2,
LOC100506023, SPRY3, RRAGC, ERP44, TSPYL1, LOC100287944, CEP43, SNX31, RAB41, ARMC6, FTSJ1, AP4S1, NOSIP, ANGEL2, HEATR5A, C8orf44, RNF186, EIF3F, RPP38-DT, LOC100506314, TSPYL6, CAMSAP3, ACAD10, TIGAR, H1-10,
SMIM11, PLP1, DRC5, CORIN, GOSR1, ATPAF1, MACC1, SEC22A, TM4SF19-DYNLT2B, RAB21, BAGE5, AMPD3, ACTL10, UBE2D4, MRPL2, HAUS4, CFAP263, ANKRD49, CIC, NBN, SLC38A12, OR4N2, RPS12, HNF1A-AS1, BIRC6,
HDHD2, SMIM5, PIN1, GCK, USP7, PKHD1, THOC6, IGFBP6, IFNGR1, DAPP1, TAX1BP3, SNORD74, CHCHD5, FBXO21, C15orf62, COA6, KCNS1, PYGM, CLDN19, GALR2, EIF1AD, TMEM63B, THAP8, NHSL1-AS1, PUS3,
TMED1, MCRIP1, TMEM165, ICE1, MIR4426, PEX1, DNAJB11, RPAP3, COMMD10, SH3GL3, OR10H3, SS18, HTATIP2, MIR4749, CD63, TNFRSF1B, MIR548D1, PRO0611, DHX57, LOC574538, PTRH1, MAP3K6, MIR376A2, ZNF786, MFN2,
TAS1R3, CA13, TRMT5, SLC35B4, CILP, TMED8, NFE2L3, SPATA2L, HBA1, ALDOB, SUDS3, OLFM1, CD83, AIG1, TMEM131, BLVRB, SND1, THAP9, TLR10, SUMO2, THRAP3, IL4, SGTB, HPF1, URAD,
SNORD121B, ACAT1, MAK16, LY9, NACAD, LAMTOR5, APBB2, TMEM123, MIR3939, LOC100507424, ACTN3, MIR4664, SPMIP9, C9orf163, CDV3, SCAND3, TARDBP, SLC45A2, ZKSCAN8, MCM9, PGRMC2, TMEM9B, BCL2A1, HSDL1, ARV1,
TERF2IP, ENO1, ADAM1A, STK4, SNORA68, TMEM182, UBE2J1, TTLL6, CXCR3, C2orf76, CCNL2, MYG1, SULT1A2, FNDC3A, SPR, APOC2, CGRRF1, HSD3B7, NLE1, PERP, BUB1, SNORA5B, BMP2, LMLN, DDHD1,
LIN28A, OXSM, NDUFB6, FAM177B, SHC2, FBXO16, PPAN, MS4A13, ATP8B2, BTN3A3, STXBP1, DCAF15, SMTN, UBE2B, INCA1, QPCTL, GPAT4, WNT9B, SLC39A4, MIR1226, RO60, MRPS11, VTI1B, RBL2, SLC25A12,
NEK9, MAP2K7, MIR4458, CDK7, TMEM219, TTC12, ZNF441, CINP, SSTR2, PXMP2, NECAB3, CD44, LOC145783, SNORA2C, CDC20B, PSAP, SDCBP, VDAC1, SNRPE, ZNF189, OPRD1, HDHD5-AS1, C1QTNF4, C12orf43, SMYD2,
SNX19, LZTFL1, BUB1B, OVCA2, GNAS, MED21, VWA3A, SAMD11, CSPP1, RSL1D1, ZNF622, COA4, ZYX, PCYOX1, SLFN14, SUCLG1, MIR4671, ALOX5, GPR78, PHTF2, CRAT, CPEB1, KRT79, SNORD111B, TRIM45,
UBA52, RELT, SSBP1, COPZ2, SIL1, KIF5A, LRIG2, CAPSL, LRRK1, TTC33, TMEM64, TTC16, ATR, SNORD70, IFI6, TMEM128, MRPL48, RSPO1, ABHD14B, RHEX, SNORA6, ZNF627, IQCN, FAM24B-CUZD1, ZNF44,
GAK, ZNF544, TAF1B, MIR505, PNP, LHX6, DUOXA1, TELO2, AKAIN1, TMX2-CTNND1, NEB, RASGRP2, BRD7, SYMPK, CARS1, DYNC1H1, ARL2-SNX15, LOC100132891, DDX10, ZNRF2P2, MIR4732, INKA2, ECE1, PACRGL, CLDN14,
LOC100505715, CMTM6, VWA5A, DENR, SH3TC1, BCS1L, ZNF205, BOD1L1, LUC7L, SIRT3, NXPE3, TNPO2, EGR3, RAB2B, CNOT3, DEK, SLC36A2, ARHGAP36, NEK11, MIR4713, NOC2L, SCNM1, BICDL1, C19orf81, AKT2,
ANTXR2, DKFZP434J0226, SOCS7, ORAI3, CBX3, GOLT1B, THBS1, ZP3, POLD4, METTL5, ANO1, HNRNPH1, POFUT4, BPIFB1, XXYLT1, MIR3942, RP9, SERINC3, PDE3B, TEX22, NOB1, NDUFC2, ATPSCKMT, MCCC2, MIR1279,
SNORD12C, RPS9, ASAP1-IT1, PPP2R5A, FUBP3, ATP6V1G1, TBCCD1, CLTA, CEBPZ, TNFAIP8L2-SCNM1, ANKRD52, MED17, RGS19, ZNF500, TPT1, FGF16, JUN, MIR4280, LOC100270746, RPP14, UBASH3A, TPMT, FKBP3, GPR148, NIPBL,
SCAF1, MIR4519, IGLON5, LINC00265, SNCB, ILK, L3HYPDH, RAI14, ELP2, SLC26A2, NDUFB4, SEPTIN1, MRPL1, C1orf21, MYZAP, TM7SF3, ARL5B, CARD9, ISCU, PTRHD1, SNORD138, SYPL1, FLJ23867, DENND1B, KCTD4,
GMPR2, ZNF777, ACHE, ABHD11, TIPARP-AS1, N4BP2L2-IT2, KCNH1, PXN, CCNG2, PPP2CA, CNOT11, PPIL4, TMEM53, LOC100289361, CDKN3, ZC3H12A, TNR, ULBP3, IARS1, ANKRD13A, POLR3A, SCGB2A1, MAN1A2, CFAP97, DNA2,
HINT3, TFB2M, ATP6V1G2, PPIE, NT5M, GNAT2, SNORD1A, BRWD1, ZNF239, CMBL, FOXJ2, SMIM9, LOC728175, CLASP2, MYADM, NABP2, KTN1-AS1, PDF, C8orf44-SGK3, PEX26, SLC39A13, ADAM9, CDC14A, ACAP2, ZSCAN31,
SARM1, CAPN15, RBBP7, MEF2A, LOC100272217, UBE2L6, PRRG2, ABCA15P, VPS8, LDHA, ATP10A, GPR158, N4BP2, AP5Z1, CXCL3, TBC1D19, SLC2A9, MYL11, TMEM248, MIR626, LOC401320, TMCO1, PIN4, MIR601, PAK3,
WARS1, ABCA5, C20orf96, SNORA52, WNT2B, OXSR1, IL21R, GTF2F1, NDUFA8, SRSF9, SLC38A5, SEC24D, RBM28, KNL1, NEIL3, EPB41, ASF1B, CCDC47, STAM2, MIR4252, SKIDA1, KRTCAP3, MOS, CCL24, SUMO1P3,
CUL2, GPX5, ZNF251, EIF4EBP2, AGK, JAML, SLC9A8, HAGHL, TNFRSF19, GEMIN8, LRRC10B, PTTG1, LOC100507346, MIR4730, NYX, DDOST, ARF3, LCAT, HDAC3, PDIK1L, SNORD69, MESP2, LCMT2, OC90, PIERCE1,
KIAA0513, LOC642852, ZNF449, MIR29A, ABCB8, LOC100129534, RAET1L, UNK, TP53I3, ZNRF1, OR4C15, ZNF850, ITFG1, ANXA4, ITGA10, WDR25, HLCS, TCOF1, CD3D, UQCR11, BCL2L12, TCFL5, CARD6, ZNF839, CHMP4C,
POLA1, C9orf152, TERF2, VAPA, DHX9, CRYM, SMC1A, IER3IP1, HSD11B1, OR8B8, NDOR1, RHBDL3, CHGA, CMTR1, ZIC2, SPG7, OOSP2, NPY1R, PHLDB3, MIR630, MBTPS1, LINC00254, HEPH, KLK4, H2AC17,
TSC22D4, INTS5, PAFAH2, KLHL32, SLC44A1, PHF8, ODR4, SLC41A1, KDM5B, LAT, LOC158435, ZPR1, ANKRD42, COL14A1, SMIM3, ACAA1, CDHR4, WIPF2, GRWD1, SSC4D, PPY2P, SNORD81, GPD1, DBT, XPO5,
SSX1, MYH9, POMP, RAB4A, DUOX1, ZCRB1, TMEM60, SSR2, ZNF274, ZFX, EMC8, ERGIC1, IL5RA, FOXL2NB, ASPDH, TAFAZZIN, RFWD3, DEFB136, GINS4, GRINA, LOC100507373, HEMGN, ISCA2, HPDL, POLD2,
RAB11FIP4, C19orf44, MIR874, HEXB, ITPRID2, MANBAL, CENPN, EXPH5, MRE11, ACSF2, KRT85, AIFM1, ZNF583, KRT23, GALC, ARRB1, BLZF1, ZNF823, OR7G3, BCORL1, DCAF10, OXGR1, MRPS22, RPS20, RNASEH2A,
MIR1284, MIR26B, BPIFB3, ORAI2, C3orf80, SCARB1, CENPO, FLJ42351, SLC39A6, RAB30, RAB18, DDX49, SUGP2, SNORA31, AMMECR1, PYCR1, TGS1, LAG3, GOLGA8B, STRN4, CYBRD1, OR1F2P, PRTG, SCARNA13, SMIM20,
SPATA25, FAF1, RABEP2, AZIN2, RPN2, CORO7-PAM16, EXOSC6, TSACC, GLMP, SHANK2, SNORD87, RMC1, KIF1B, RAB19, PPIB, SLC25A37, SNORD48, PXYLP1, GLTP, KIF13B, MIR4291, KRT15, RPTOR, DOLPP1, PPIL1,
METTL6, RPL35A, PCDHGC4, ABRACL, ALAD, ABCG5, POGZ, STAT5A, WSB1, HGSNAT, NIP7, TWF2, TENT5B, DPY19L2P3, ZC3H10, RUVBL1, ERCC3, COPRS, B3GALT4, ZNF146, SNRNP27, GOT2, TEDC1, TRIR, TTPAL,
GLRX, LINC00410, SYNC, RBBP4, TMED7-TICAM2, EMC10, CCDC32, SH3GLB1, RSKR, MED19, MT1A, IFT46, UQCRB, NECTIN4, SCAMP5, GTF2E2, RBM43, HMGB3, OR51E2, MIR3671, FYRD1, PSMG2, CFAP299, MIR4684, LCN15,
MIR4740, CEP57L1, CAPNS1, LRRC24, TRAF7, SEM1, BID, BBS10, SPRR2G, FREM2, PEX6, FSBP, RRN3P2, ETFDH, ZBTB3, RHOA, SNORA48, SYNGR4, LACTB2, RAD54L2, SPI1, WHAMM, MIR4639, AHCYL1, RNF217,
PRICKLE4, SMARCE1, SNHG20, HARBI1, NGLY1, LYZ, SAMD1, CD79A, SRD5A1, BSPRY, ZCCHC14, USP14, PALM3, MYL12B, SLC9A7P1, SNORA29, HMGXB3, ZNF774, ARIH1, VAMP4, SMURF1, DYM, TMEM164, MIOS, TREX1,
NNT, EPHB6, CCDC70, FXYD2, HEATR6, CYB5D1, ZNF800, PHKA2, C3P1, NHSL3, PRDX1, ADGRG2, MIR1207, EIF2AK3, SP2, NUDCD1, BIN2, UEVLD, FBXO5, SLC25A21, LRRN2, KCTD16, MAZ, ADRM1, RNASEL,
CNGA2, UFM1, RAB3A, MRPL30, KLHL36, ATP6V0CP3, GPR4, WDR26, KLHDC7A, ZNF204P, ZNF263, HMG20A, ALMS1, SYT5, ADCK5, PPP1R21, ATG13, PRPF18, LOXL2, SNORD119, ZFP69, CLN5, TEAD3, H4C4, TTC13,
RIT1, PCCB, MIR200C, HLA-E, ACTRT2, MYNN, SIGLEC8, LZTS2, GNGT2, TYROBP, GABPB1, RNF166, TMEM14C, FLT1, CMTM5, GPR151, PHB1, PTP4A1, NFE2, CSNK1D, GALNT5, LOC286114, NPC2, WNT1, NDUFA5,
SLC2A14, METTL14, RPUSD3, CYP3A7, SNORD25, RNF149, RNF138P1, CBFB, LOC100130987, TMEM167B, MIR1224, GYS1, C15orf40, ZCCHC4, CDK5R1, SRP68, ERCC1, DNAJB12, XYLB, CTU2, TAF6L, LTK, LOC100131496, TLR1, NUP62,
FAAP100, CENPS, RETREG2, MTMR11, LAYN, ARHGAP12, P4HA2, LIMA1, ELOC, REPS1, IDUA, RHPN1-AS1, GJB1, MIR4461, NBR1, DEFB123, ZNF584, MSANTD3, MKNK1, MIR329-2, UBXN11, SOCS3, TEPSIN, GOLGA7, SIKE1,
MIR500A, AREL1, NUDT2, TAF1A, ASL, RPPH1, CRIPT, GCN1, ARPC4, ITPRIPL1, CTPS1, RNU11, PIK3C3, RPH3A, KDM3B, CDK1, TMEM245, AATF, CABLES2, IFTAP, ASB16-AS1, ZC3HAV1, LRIT2, EXOC4, COL6A1,
CLDN9, UBE2J2, UNC45A, RETSAT, OSER1, C4orf36, ZNF787, INVS, TMEM63C, LOC727896, ME3, PSMB5, CORO7, CCDC124, CLNS1A, ZNF750, MIR3193, POGK, MIR133A2, FAM120B, ZFP36, TMEM185B, SMIM14, NXPH4, C1orf198,
MIR711, ETFRF1, PON2, PRTFDC1, IFRD2, CMAS, SNX15, DMAC2, ANXA9, EPB42, PSMD13, USP51, COLEC10, NPC1, BSND, ZNF324, GJD4, NPBWR2, ABHD14A, LRRC30, SUPT5H, CDK4, ECT2, MLF1, HOXD13,
MIR589, ZER1, MIR671, RPS5, MIR4687, BMP1, ZC3H12D, PLEKHG2, MAFG-AS1, BFAR, PLRG1, SPATA46, RDX, GBA1LP, COQ3, DCANP1, TMEM201, SIRT6, GPR83, TET3, DMAP1, SIGLEC9, ZMYM1, KATNB1, SNORD88C,
PEX5, CDH15, STX8, CCDC71L, MALSU1, ZNF780B, SRGAP1, SCG5, TOX4, POP7, SNF8, MIR4287, PHF20, SLC12A4, BATF, SNORA44, CEP135, SNORA40, DCXR, KLHL27, PTPRN, MIR4781, DCPH1, TMEM18, MYOZ3
